SCF ubiquitin ligase complex
Candida albicans SC5314, Gene Ontology annotations

A ubiquitin ligase complex in which a cullin from the Cul1 subfamily and a RING domain protein form the catalytic core; substrate specificity is conferred by a Skp1 adaptor and an F-box protein. SCF complexes are involved in targeting proteins for degradation by the proteasome. The best characterized complexes are those from yeast and mammals (with core subunits named Cdc53/Cul1, Rbx1/Hrt1/Roc1).

Identifier: GO:0019005
Synonyms: CDL1 complex; CRL1 complex; Cul1-RING ubiquitin ligase complex; cullin-RING ligase 1; SCF complex; Skp1/Cul1/F-box protein complex
Parent terms: is a cullin-RING ubiquitin ligase complex
Child terms with annotated genes: nuclear SCF ubiquitin ligase complex (5)
Aspect: cellular component
Evidence codes: IBA biological aspect of ancestor; IEA electronic annotation; IMP mutant phenotype; IPI physical interaction; ISA sequence alignment

Genes annotated directly (3):
- TIP120 (Tip120p): part of, IPI with CGD:CAL0000107 PMID:22080453; IMP PMID:22080453
- CDC53 (cullin): part of, ISA PMID:19270112; IBA
- RUB1 (NEDD8 family protein): part of, IEA

Genes annotated directly: part of, IBA (13):
RTT101, CAALFM_C703140WA, AMN1, CAALFM_C107220WA, FGR51, GRR1, CKS1, RAD7, CAALFM_C401470WA, CAALFM_C104960CA, TUP1, CAALFM_C106200WA, CAALFM_C300380CA

Further genes annotated to more specific terms (4):
SKP1, UBC4, CDC4, HRT1
